Gene list: Decreased Circulating Insulin Level MP:0002727
Species: Mus musculus
Database: Enrichr library MGI Mammalian Phenotype Level 4 2024
Set type: genes associated with a phenotype
Resource: http://www.informatics.jax.org/

Genes (217):
Lepr, Pla2g1b, C1qtnf5, Clic5, Ahsg, Phpt1, G0s2, Pttg1, Rims2, Rps6, Ghr, Nr1h4, Sh2b2, Eif2s1, Lipe, Mpc2, Gatm, Prkar2b, Slc9b2, Sra1, Trh, Hif1an, Mapk8, Helz2, Tlr4,
Slc13a5, Bmal1, Insm2, Cxcl14, Pfkm, C3, Sstr5, Adipor2, Hrh1, Onecut1, Sirt6, Fgf23, Gpr142, Eif2ak3, Reep1, Mark3, Akap5, Prkaa2, Mgam, Fabp4, Phox2a, Crtc2, Scg3, Ip6k1, Cd38,
Manf, Mbd5, Hmgn3, Samd4, Fabp1, Nr2c2, Xaf1, Gcgr, CCL13, Adcyap1r1, Insl5, Slc5a1, Adcy3, Cyb5r4, Pcsk2, Ucn3, Ildr2, Pitpna, Dnajb9, Vgf, Kl, Apoa2, Jmjd8, Slc2a2, Nos3,
Serp1, Tnf, Inpp5k, Chrm3, Nfe2l1, Gprc6a, Gpr82, Mgll, Sox4, Glp1r, Mchr1, Slc19a2, Ank2, Pask, Igf2bp2, Htr2c, Pde10a, Tcirg1, Lrp5, Mafa, Gpr119, Il10, Col1a1, Pparg, Dok1,
Sdc3, Gsk3b, Hnf1b, Tlr2, Prkag2, Spp1, Kcnh6, Azin2, Creb3, Gpam, Kcnj11, Lmna, Rps6kb1, Cdkal1, Adig, Slc5a2, Cebpb, Slc17a9, Scd1, Cdk4, Gys2, Sphkap, Ercc1, Cers6, Sidt2,
Pnpla7, Glo1, Pnlip, Ptpn11, THUMPD3-AS1, Mogat2, Actb, Ncor2, Cnr1, Zbtb20, Wfs1, Sec61a1, Steap4, Mgat4a, Rapgef3, Slc30a8, Rab15, Col5a3, Or4m1, Prkab1, Draxin, Cacna1b, Foxo6, Pik3r1, Slc6a19,
Npy6r, Abhd6, Slc38a3, Dcaf11, Ccdc80, Hmga1, Ptpn1, Cbl, Chd7, Tgm2, Klb, Pnpla2, Lrig3, Pcsk1, Cyp11b1, Gnas, Pdia6, Crbn, Rbm4, E2f1, Gckr, Kcna3, Abhd11, Gpr68, Foxa1,
Trim37, Tcf7l2, Bag3, Inppl1, Hnf1a, Ffar2, Slurp1, Ffar1, Mstn, Oma1, Sertad2, Csf2, Elovl6, Mark2, INS, Sgms1, Bglap, Npy2r, Fto, Ncoa3, Gpd2, Rln3, Bad, Slc25a13, Bcat2,
Arrdc3, Gck, Pdx1, Ppargc1a, Sik3, Tgfb1, Pik3r2, Sirt1, Akt2, Gipr, Sgpp2, Rasgrf1, Tbc1d4, Cacna1d, Lclat1, Glis3, Gcg
